Organism: Homo sapiens
Source: GTRD 20.06 (part 1 of 2)
Method: at least one ChIP-seq meta-cluster of the factor in the promoter, -1000 to +100 bp from the transcription start site

Bound genes (3363):
SLC60A2-DT, EN2-DT, BBIP1, TMEM196, GFAP, AL162390.1, SECISBP2, LOC105274304, ZNF799, LOC107984643, ZNF428, AL118558.3, ERCC4, RHOF, CRYBG1, ARHGAP24, NARF-AS2, CREB3L2, CEP112, CEP152, ENSG00000279753, SP2, MME, ZFYVE26, RNF34,
ENSG00000262304, SLC7A1, AC023137.1, ENSG00000168852, ATF3, GPAA1, RDM1, PCID2, WHAMM, VAPB, CCDC9, LOC101927993, ODAD1, AC025766.1, RIN3, SGK1, RETREG3, ZNF574, AC083843.2, AC010319.3, TUBB, SMAD3, ZC3HAV1, CDKL3, ENSG00000203546,
DAD1, CD68, MAPK11, RBM27, SERF2, RAD52, GPRC5A, ZNF292, RABEP2, CPQ, LENG8, RMND1, ZNF638, AKAP6, AP5Z1, ENSG00000257137, ZNF789, ZNF207, SETX, KIF14, ZNF367, RNF181, PCGF3-AS1, DEMA1, ENSG00000241907,
MLF1, AKR1B1, PCBP1-AS1, AL161640.1, AC009133.4, PHC3, ENSG00000248966, CD274, SRP19, MIR4479, RPS19, CLCF1, MEST, TSNAX, FALEC, C13orf46, CREB5, CUL7, SBDS, XBP1, DRC7, CD101-AS1, SSC5D, MPND, ZSCAN21,
ENSG00000272752, SLC22A1, LINC00601, OXA1L-DT, CYGB, MIR6892, GNA15-DT, ITGA4, SMAP1, LOC105374171, SNRPF-DT, SNORA50C, ENSG00000233858, STAG3L3, STK11, ZBTB9, AC005180.1, DAPK3, ENSG00000224647, WDR25, ANKMY2, H2BC26, PCDHGC3, SH2B3, TRAFD1,
GINS2, LINC01549, ENSG00000257818, LINC00607, CANX, AP4B1, SLC25A13, SHPK, POP7, FGD4, BAALC, PSMB9, KCNK5, CSE1L, PTTG1, B4GALNT3, RTN4, DCAF8, PMS2P3, RPL15, TMEM39A, RPAIN, STRADA, AGPAT1, CLK2,
KMT5A, NUMA1, THAP9-AS1, RRAGA, E2F1, MIR6825, ZNF814, YTHDF3, SNRNP25, STXBP4, MRPS18B, ZBED8, MAP4K3, ENSG00000261884, ZNF19, H2BC8, AAAS, POC1B-GALNT4, ENSG00000223478, CLP1, MOB1A, DUSP7, LINC01014, PKNOX1, ZYX,
TRIM28, PHF14, ANKRD55-AS1, ODR4, ZNF473, AOX1, CRIPT, CEP250, LINC01778, TK1, AL356859.1, SLC38A9, UBE2E3, HLA-DQA1, LMAN2L, DNAJC9-AS1, GYS1, DENND3, AC005304.1, SLBP, ENSG00000270177, SOCS7, SNORD59A, ENSG00000255104, SIN3A,
EFCAB10, DZIP1, ABCF3, ASL, BEGAIN, TIAL1, ENSG00000243402, SND1, SMG1P3, DHTKD1, GID4, PTPN6, ARHGAP19-SLIT1, PA2G4, RABEPK, AHCTF1, CRK, ZNF444, TXNDC11, OVOS2P, ATN1, CAMTA1, MXRA7, KTI12, MT-TP,
PARP11, CRYGN, SHMT1, POM121C, ARL3, INTS7, DIS3, ENSG00000245552, MRNIP-DT, GPR180, TXNL4B, CEP120, DHRS4L2, TRMT1L, SERTAD1, GDF9, DNAJC13, RAB26, LOC101927572, NDUFV1-DT, SERPINE1, NDUFAF8, SESN3, RPL18P4, NDUFB6,
HACD2, PRR11, FTL, GSTZ1, ARID1A, ENSG00000227110, MTOR, HSPBAP1, GOLGA1, FBXL6, PSENEN, ARL13B, F2RL1, OXA1L, EBPL, TSNAXIP1, KIF18A, LOC100652758, ACYP1, COQ8A, MBD4, SLC25A36, DECR1, THOP1, AGFG2,
AC087749.2, ST3GAL1, SCN8A, HMGB3P22, PSMD5, TMEM102, SOX2-OT, RABIF, RAB40B, AP4M1, AC079949.2, TOGARAM1, ILF2, KITLG, ZNF146, LOC124903667, ENSG00000248050, REXO5, NT5M, CDR2-DT, STXBP1, MMACHC, IL6ST-DT, SAYSD1, CDK7,
ELOF1, TNC, ZNF627, TDRKH-AS1, FAM174A-DT, CCNI, ENPP2, LMBRD1, CARD19, Y_RNA, TMEM63C, BZW2, SOAT1, C14orf119, DLGAP1-AS6, CLIC4, CAMP, C17orf75, DORIP1, TULP3, SERTAD3-AS1, ZNF398, TBX3, LINC02897, SQSTM1,
U2AF1L4, CNOT1, MFSD8, SUMF2, LINC03014, MIR155HG, GPALPP1, ABCB10, HOXA5, MAP3K11, RNF19B, CUL4A, SKIC8, NUP214, KNL1, PSAP, BAG1, TEDC1, GRWD1, CAVIN3, SAP130, ENSG00000186854, ENSG00000226856, SUGT1P4-STRA6LP, ZNF451,
OARD1, TRAPPC2L, BFSP1, ILK, ENSG00000279407, TRIM69, CKS1B, BCAP29, SHB, GLP2R, MRPS31, NMRAL1, TSPYL1, C12orf60, TCOF1, MLEC, ZNF77, YLPM1, LCMT1-AS1, AC083880.1, PSMD8, TMPOP2, NEIL2, PPM1B, ENSG00000267261,
EXOC6, WDR47, BCDIN3D-AS1, PPP1R35, ZHX1, SLC12A8, PRRT2, NCOA7, SEM1, HCN3, C2orf92, LINC02901, NCKAP5L, SNHG19, FANCE, CBLB, ENSG00000280671, COMTD1, PPP2R1A, MAPK3, ARHGEF4-AS1, PITX1-AS1, TPCN2, DLG5, MED30,
LEMD3, ENSG00000240412, WDR46, ENSG00000273269, SLC35F2, RN7SKP193, BRD2, PITPNM1, GALNS, SARS2, ACLY, HSPA5, BRD3, ZNF48, KATNB1, HACL2, PNN, PLSCR1, PPP4R3A, CUEDC1, ENSG00000232788, MTERF1, FMNL2, AC024451.4, ATF5,
MAPKAPK3, AC022034.4, FOSL2, ENSG00000263293, ENSG00000260572, CCDC71L, PLEKHF2, ZMYM5, DNAJB5, RUMY1, CCDC146, ENSG00000197536, PDCD11, ENSG00000166272, RAET1L, MIR9-3HG, DOLK, LOC105375635, TMEM141, CDPF1, SRGAP2C, MIR7974, AL355001.2, CCT8, LINC01260,
ING5, LNP1, CCT6A, LCDR, OSGIN2, UTP18, ENSG00000235944, CSRP1, C10orf95-AS1, PIGH, PARP14, HGS, CNTN2, AP006621.1, EIF1, WAPL, AL080276.2, ZNRF2, DCPH1, KPNA3, STAT3, LINC00484, LINC02015, SNHG3, ODF2,
POLR3K, NHP2, RRM2B, DCP2, MFSD11, CALR, ZNF92, POLE, MAZ, HERPUD1, NIPAL2, TOP2A, PJA2, OS9, VCF1, PRKACA, MAFA, LINC01833, TPT1, BARHL1, MTHFD2L, PRCC, TACR1, EDRF1-DT, ENSG00000188223,
SEPTIN7-DT, KCTD9, FAM162A, GTF3C6, SLC12A9-AS1, POLD1, LTBP1, SCAMP2, ENSG00000251171, NUDT16-DT, INTU, SLC17A3, VAMP8, SETDB2, XPO1, RESF1, RNF7, CNOT8, GTPBP2, CHURC1-FNTB, WDFY2, ATP2B1, SAMHD1, MRC2, SMIM36,
GATAD2A, DNAJB5-DT, ENSG00000272192, TLL2, AXL, TRIM9, SGO1, NSUN3, ZFAT, NUFIP1, TGDS, PRPSAP2, PAIP2, SRP14-DT, HSPA4, IGF1R, TMEM208, TPD52L2, LAMB3, MAK, MCCC1, MAF1, CANT1, FAM86C2P, EFNA4,
SUSD1, CDCA2, ENSG00000176124, BTN3A2, ATP6V0CP3, MRPS9, TSPAN13, ARFGAP1, ZNF587B, TOR4A, CCT2, PIH1D1, OPA3, FBXO31, AC025566.1, LOC101928924, FERMT2, UBAC2-AS1, KATNIP, GPC2, FBXO27, PRECSIT, TRAF2, UTP23, ENSG00000197182,
ENSG00000276089, KIF13A, CLMP, NBPF1, DDX59-AS1, PPP2CA, GON4L, ENSG00000120709, ENSG00000229652, EIF2AK3, ETV1, ABCA7, KPNB1, FOXC1, FAM110A, TPX2, ARF1, AUP1, PSMC5, AL672277.1, ENSG00000225807, MUC1, KBTBD11-OT1, IFT172, TPRN,
SLC50A1, LOC729732, RALGPS1, ACBD4, ATXN8OS, ZNF519, DKKL1, AL645939.4, SPRED2, CNNM2, HSD17B4, CHFR, TBX18, LINC01124, SAMD9, LOC124904686, RCBTB2, RASA2, C19orf38, STK3, MRPL33, CROCCP2, ADAM17, RER1, RBM4,
HSDL2, PCCB, DMTF1, ZNF768, NAA15, ZNF394, AP003419.3, GDF5, MSTO1, OAZ1, RNF44, AL731577.2, ZNF273, TAF6L, LRRC71, ABCA15P, FAM151B-DT, ECSIT, RELL1, CKAP2L, TAF1D, CELSR1, AC009320.1, LINC03146, SNORA15,
FAM43A, RBM28, LINC02843, DHPS, MIR191, DGAT1, ENSG00000228327, ENSG00000253695, CCDC175, SPOUT1, MRPL45, TFCP2, TP53TG1, CHCT1, ZBTB20, ENSG00000259827, CREB3, GTF2A1, ENSG00000228782, MED16, EGLN2, HSPA9, ENSG00000246263, ST7-OT4, CDK1,
MTFR2, PSMA6, LINC02684, CNOT12, DCUN1D4, ENSG00000263307, MIR3188, ENSG00000257155, ENSG00000254762, TMTC1, ZCCHC7, H2AC25, DESI2, CUTA, TBC1D4, OSBP2, NECAP1, SUGT1-DT, FBXW7, ZNF608, ZNF324, SLC39A4, ENSG00000260774, AC016773.1, ENSG00000252409,
AC024575.1, ENSG00000267120, LOC105369885, SPEN, UPF1, TNPO2, ATG16L1, ANK2, ENSG00000236617, ETFA, CSAD, AL442128.2, RHPN1, ENSG00000230641, ZNF354B, MRNIP, DEAF1, ATAD2B, PPP2R2D, BECN1, RHOB, SRGAP2, DCN, SMU1, TRD-AS1,
PPP2R5C, COSMOC, SETD3, TAOK2, ENSG00000186184, DCTN2, EFHC1, TOMM7, TMEM100, S100A1, GLMP, ASB8, SMIM10L2B, SEPTIN7P1, ENSG00000277072, PSMB8, AFF4-DT, AL035420.3, PAF1, CDC37, H2AC7, STAU2-AS1, AC104063.1, CEP83, NAA50P2,
CALM2, AC107398.3, MORC3, RAD51B, YWHAQ, NDRG3, ZDHHC12, H3-3B, CCDC126, ZFAND2A, CDC26, ZNF670-ZNF695, PRKCE, PTPN14, SLTM, ECI1, MLKL, UQCC5, DCUN1D2, RAD21, ACSL3, MBTD1, KCNT1, PHF12, ENSG00000275163,
LOC613206, TRIDDENT, VWA5B2, NOX5, BDKRB2, ENSG00000247199, TP53RK, VWA8, FAM120B, NUDT16, NDST2, PLEC, CEMP1, CLN8, LGMN, IFT57, ANKLE2, ALG1L1P, CDC27, SAE1, VBP1, HARS1, C22orf46P, SLC44A1, MYO1C,
ENSG00000239523, LINC00592, MKNK1, NOP56, ELOVL5, PRR14, COX5B, TMED7-TICAM2, DDX52, BEND6, CREM, HARS2, GOLT1B, ATG2A, UBXN2A, PNPT1, RAI14, FBXO5, UBE2V1P4, CPNE2, ENSG00000264772, ARMC7, HIF1AN, SLC35C1, SLC52A2,
RAET1K, BDH1, AC020978.4, CYTH1, MIR181A2HG, FEM1A, ENSG00000276958, CAB39L, ALDH1B1, PYGO2, ATP6V0D1, MNT, SLC71A2, RAC3, HYAL3, MIR3181, ENSG00000228917, LYNX1, WDR81, ZNF16, TMED5, PVT1, LINC02903, GOLGB1, GMNC,
CASTOR1, CLTC, SH2D3C, ZNF670, ZNF775, HSPA1A, EFNA4-EFNA3, AC104564.2, PPP2R3B, EIF4A1, ZBTB5, PAIP2B, HYCC1, CERS5, TNS3, ZBTB8B, JPT1, ZCWPW1, ENSG00000281311, GPX4, ENSG00000237945, TERF1, TARBP2, HNRNPH1, LOH12CR2,
ENSG00000257839, SUN1, GUK1, ENSG00000260219, PDSS2, RN7SKP175, IPO5, DMTF1-AS1, WDR89, STAG1, PCNP, RIGI, ENSG00000271855, CDK20, ZNF540, ENSG00000279329, NEK5, ENSG00000225259, IL1R1, LRRC51, SLC38A2, PAWRP1, HSPB1, RC3H1, AVPI1,
CDC42BPA, DNAL4, RNVU1-15, POLG, DCXR, ATAD2, TMEM175, KGD4, LINC01431, DIP2A, KLF10, C8orf82, ENSG00000272865, IPO8, AC084082.1, TEDC2, C1GALT1, CPEB4, WDR74, CCDC47, SUCLA2-AS1, LOC124900339, AC079949.1, MAP4K1, ENSG00000271002,
ENSG00000260899, GPATCH11, FAM151B, PPP1R12A, HMCN1, AL158152.2, ZMYND11, TNPO1, ENDOG, MTFR1, ODF2L, ENSG00000237352, SELENOS, IQCN, LMCD1, LRATD2, PDZK1IP1, ENSG00000273596, YWHAZ, OSBPL8, RNU6-821P, DUSP14, LINC01823, ENSG00000267321, PAMR1,
EGR2, ENTPD6, PLA2G6, THAP5, AL355297.2, ZNF576, RIPOR2, LRCOL1, ARHGAP25, FLNC-AS1, GATB, SNORD60, ENSG00000260519, PCNA, GDI2, LIX1L-AS1, DCAF13, SLC25A33, MAP2K3, DDX10, ANKRD10, GLO1, HSPH1, DCTN4, ENSG00000230658,
TLX3, IFRD1, RPL28, IFT25, UBA52, ENSG00000164393, NDFIP2-AS1, FOSL2-AS1, P4HB, RPS27AP6, SRSF2, ENSG00000279691, ZBED4, ZBED3, AC022154.1, ERP44, TTF2, ADHFE1, NDUFA5, IL11, ZNF329, HJURP, KIFC2, YAF2, CORO1A,
MRPS35, SP4, ZNF628, UTP15, ZSCAN31, CAPN2, PGBD2, DLX1, NEK4, ENSG00000258691, LRCH3, NIT2, AC007249.1, FAM228B, RNA5SP283, ENSG00000225712, RNA5SP321, POP5, MGAT1, ENSG00000236021, ENSG00000259059, AC067930.1, PDIA4, AC008897.2, UBE2T,
SRPRB, PRRC2A, SELENOI, SLC28A2-AS1, DDX11-AS1, RGL1, ATP6V1G1, MPHOSPH9, P3H1, KPNB1-DT, PTOV1, SF3B2, ABHD10, STAU1, KANSL1, ENSG00000267278, RPS6KB1, PRMT1, ZSCAN25, VCAM1, LZTS2, GRN, GOLGA5, STARD4, BCL2L12,
DUS3L, ENSG00000250061, STIL, TLE5, ZMYND19, SLC25A42, APEH, SYCE2, CLIP4, HPS3, MARCHF2, ZMYND8, FGD6, NARF, RAB7A, TRAV13-2, CERCAM, CCNB1, C1orf74, SEC24C, ENSG00000273432, TSNAX-DT, ZBTB38, MAN1B1-DT, ENSG00000185168,
OSBPL3, HOTAIR, FKBP4, CASP4, PSMB3, WDR41, EMC9, OSR2, XXYLT1, RSPRY1, PIBF1, CEP68, POLR2B, C2orf69, HK1, TASP1, APOBEC3B, ENSG00000274259, TTC23, IPO11, NAA80, ULBP1, SENP1, PAFAH1B1, EDRF1,
SNRPE, SEPTIN7, GLIS3, TRAPPC1, TPM4, MLF1-DT, ENSG00000237021, H2AZ2, HYPK, LOC105374235, DDX42, NCK1, CIC, RNU6-563P, BTRC, FOXJ1, KIF21A, LAMTOR4, ENSG00000249240, XPR1, ARHGEF10L, ENSG00000279430, DNAJC27, LINC01686, SNORA78,
GNB1L, ENSG00000280734, ENSG00000255513, TTLL4, UBE2M, ENSG00000255198, RGL2, PHB2, GTF2E1, ENSG00000227036, CCDC186, ENSG00000283549, ESYT2, PTPA, DDR1, ENSG00000268750, EFCAB13, INTS9, MT2A, SENP2, RPL3, MIF, FAM185A, ENSG00000256514, SMTN,
AL357500.1, ENSG00000181135, MT-TF, SETD9, SH2B1, SPTA1, DMAC2L, TTC39B, ZFAND2A-DT, SYNE2, ENSG00000279865, ABCC3, RNF139-DT, MYOF, ZDHHC17, CAV1, STYX, HSPE1, VWA8-AS1, RFESD, MTURN, ABCB9, ARHGEF37, SDC2, RN7SL525P,
H2AC9P, RBM39, SH2D3A, SYS1, AL596094.1, KIF3A, PLAUR, ENSG00000196951, DST, CDCP2, WAPL-DT, ZNF436-AS1, DCXR-DT, CCNL2, SLU7, NUMBL, AL121761.1, POLR2E, YKT6, CYLD, NCAPG, POLR1F, TYW1B, LOC105373418, ZFYVE16,
CNTROB, MEPCE, OVCA2, ATP5F1B, CSRP1-AS1, EPDR1, DUSP23, RRAS, ANKFN1, SNU13, WEE1, HSPB6, CEP350, FLVCR1, MED25, ENSG00000259595, ENSG00000260910, PPP1R42, FBXO39, LINC01843, CDCA3, MED4, ARL6IP4, KALRN, HTRA2,
AL137784.2, ZNF7, GARNL3, GSTK1, ENSG00000260093, KCTD16, TRIP6, NEURL4, PSPC1, COTL1, SLC25A44, RPL23, PROCR, TIPARP, AC007405.3, TNK2, ENSG00000248101, MSX1, ZFP90, CHMP3, SNX33, GLCCI1, DLX4, DTYMK, COPS3,
MIR3913-1, ZNF432, FAM81A, GIGYF2, NRL, LINC00652, HEMK1, PRR15, MSH5-SAPCD1, CCNG1, RBM8A, SEC14L1, SNORD43, EPS8, MEGF9, LCMT1, SPA17, VKORC1, ENSG00000274817, MGAT5B, EEF1G, HEATR5A, TMEM67, WSB1, P4HA2,
RNASEH1, MAP3K12, BTN2A3P, CHMP5, DLEU2, MALSU1, H2AC16, SIRT4, ALKBH5, KDM4B, DCLRE1B, RABGEF1, LIX1L, IRF9, MTMR11, SMARCC1, HSPA5-DT, SNRNP48, SCMH1, CETN3-AS1, LINC01409, DEDD2, ENSG00000237436, AGPAT4, THEM4,
RANBP3-DT, FBF1, ERV3-1, ZNF783, CFAP20DC, PIP4K2C, DHFR2, CDK12, ZFAS1, ATP6V1F, VEZF1, C9orf78, CFAP418, BACH2, OSCP1, AP000781.1, MIR4482, AL392089.1, EIF4A3, RABL3, ENSG00000197912, RAD54B, ZNF672, RBMXL1, EDF1,
CDK16, PNRC1, ATXN7L3B, SEMA5B, ANKRD11, NECTIN3, YWHAB, MCM5, NCK1-DT, LRWD1, LYSMD3, AGT, SKP2, DNM2, DNAJB9, ENSG00000124224, DPY19L1, HES1, PTCD1, ZNF417, ENSG00000242073, FER, PDK1, NPHP4, ZC2HC1C,
CNGA4, TUBA4B, PSAT1, LOC100420057, KCNG1, ZC3H14, MT-RNR1, KDM4C, UBALD2, SSBP2, DTWD2, TXLNG, DIABLO, AC004895.1, PRUNE2, PEX11G, LRRC23, SAA2, ABHD18, SERPINI1, CENATAC, CCDC138, ENSG00000273015, E2F7, DEPTOR,
TNFAIP8, ZNF91, ZHX1-C8orf76, PDE7A, METTL9, EIF5, DHDH, ENSG00000225969, RNU6-9, RABAC1, ZC3H7A, LOC101927413, SUGT1P4-STRA6LP-CCDC180, PIP4P1, FXN, SLC2A6, DDX11, H2AC12, RECQL, C16orf86, KBTBD6-DT, CDK5RAP2, TDRKH, SERP1, TOP6BL,
MMS19, RAB8A, PYCR3, CCDC127, UTP11, LINC01271, IRF1, ELL2, C19orf25, APAF1, AL139002.1, PRORP, HAT1, CASTOR3P, ODAD4, PPM1L, DAXX, MLF2, AL589642.2, EIF3E, HEATR5A-DT, TMEM248, PPARGC1A, RPS6, HAUS8,
CEP41, COX11, STAMBP, METTL2B, SLC4A2, VWA3B, ARHGEF4, AC011468.5, DNAJC17, VSIG10L, CCDC77, SNHG10, CLTA, ENSG00000213310, ALG6, MIR22HG, ZNFX1, GNB2, ENSG00000212978, HECTD4, MAP3K3, HAUS1, CAGE1, CLDN14-AS1, TMEM214,
ENSG00000214796, ENSG00000280050, SCG5, PPIP5K2, CTNNBIP1, AMZ2P1, SLC60A2, ELN-AS1, MMP2, MIDEAS, AC104653.2, TRIM59-IFT80, C1orf50, ENSG00000159216, RNF168, VCPKMT, LIPE, FBXO38, NAXD, ENSG00000275038, LRIG3, TLK2, EFCAB14, EVI5L, ENSG00000223734,
LPGAT1, TMEM80, AC003991.1, LINC02608, SLC26A11, NDUFV1, RAC1, ATF7, SETD6, STAG3L5P, ZNF107, GLE1, DDHD2, LINC02366, PRDX1, MGP, PRKAB1, MPC2, SDCBP, PACC1, ENSG00000227671, DOLPP1, NQO2, ATP5PF, RPSAP31,
MEF2C, ARHGAP19, H2BC12, HSF1, NMT1, ZNF740, MARK3, NDUFAF3, TMEM183A, ZFAND5, ENSG00000276064, ABLIM1, HNRNPR, DDX39B, ENSG00000229766, DNAJB1, ENSG00000152926, ANKRD53, AC007029.1, SDHAF1, APEX2, SLC25A51, ENSG00000246560, SERINC3, HPS6,
TSACC, ENSG00000240050, ENSG00000245750, AC011466.1, ST7-AS1, GAPDH, LINC01962, AOPEP, UBAC2, LIPA, ENSG00000264668, NBR1, SNX11, TUBA4A, DUSP10, RMRP, LRRC42, CIITA, EEPD1, EBF1, PEX3, LUC7L2, MACIR, SSR1, RNF139,
AKAP1, ENSG00000111780, TACC3, ZNF286A, ENSG00000225511, PABPN1, NDFIP2, DACT3-AS1, RTL10, AL139412.1, ENSG00000272869, NBEAL1, TMX4, WWTR1, CLN8-AS1, ENSG00000225760, BRSK2, ATF7-NPFF, PRPF8, HDAC6, MYO9B, AC069185.1, TXNDC15, PSMA2, MERTK,
MAU2, PBX1, ZBTB11-AS1, IAH1, CAVIN2, KRR1, CHRNA1, THEM6, HNRNPA2B1, LOC101929106, ARPC5L, KPNA7, ENSG00000267858, ZNF252P, ORC6, CREBL2, ZFTRAF1, ZNF782, COG2, OCIAD1, CASC11, ZNF547, ATP5MC1, PIP5KL1, EYA3,
ASTILCS, MIR4289, ACO1, AARSD1, MIR591, ENSG00000206145, COX17, SAXO1, MVD, TMEM218, S100A13, FBXL19, MAFG, LINC00472, LRP1, TMEM187, RBM12B-DT, CDC23, SUGP1, HMBOX1, CDV3, NDUFS2, DLL1, CGB7, FGF14,
CTDSPL2, MPV17L2, CD55, AC004917.1, ATG7, CPSF4, TMEM91, INSIG2, TIMMDC1, OTUD3, SH3RF2, AFMID, OLMALINC, EIF3K, MTCO3P5, MAFK, MIR3143, NRAD1, ROCK2, FAM174C, PXMP4, MED29, FGL1, DNAJC16, CCNG2,
PROSER3, EFNA3, FAM174A, CBX3, ABL2, CLK4, RPL18A, SDAD1, RASL11A, MBNL2, CEP290, PMS2, RPS17P12, MPLKIP, ABHD8, ADAT3, NDUFAF6, LOC101926907, GNAI2, XPO6, ENSG00000256646, CRYGS, TCF3, LMNB1, TLR5

Factor: TET3 (tet methylcytosine dioxygenase 3)
